Organism: Rattus norvegicus
Source: Gene Ontology annotations
Aspect: biological process
Evidence codes: IDA direct assay

Genes annotated directly (1):
- Dpys (dihydropyrimidinase): involved in, IDA PMID:7626590

Further genes annotated to more specific terms (17):
Acp5, Bglap, Ctnnb1, Ctsk, Dlx5, Fos, Igf1, Igf1r, Insr, Jun, Mitf, Runx2, Slc39a4, Slc39a5, Sp1, Sp7, Tnfrsf11a

GO term: response to zinc ion starvation
Any process that results in a change in state or activity of a cell or an organism (in terms of movement, secretion, enzyme production, gene expression, etc.) as a result of a starvation stimulus, deprivation of zinc ion.
Identifier: GO:0120127
Parent terms: is a response to metal ion starvation
Child terms with annotated genes: cellular response to zinc ion starvation (17)
